Kinase: MAP2K7 (mitogen-activated protein kinase kinase 7)
Species: Homo sapiens
Database: KEA3, mentha library
Content: binding partners from mentha

Interacting proteins (59):
ADAM32 ALDOA ALK ANTXR1 ARR3 ATF4 BCL10 BSG C4BPB CDC5L CFLAR DLK1 DUSP19 ELAVL1 FBXO6 GADD45B GSK3B HSCB HSP90AA1 HSP90AB1 HSPE1 IL13RA2 ILKAP JUN LAMP3
LPXN LRP1 LRRK2 MAP2K4 MAP3K1 MAP3K11 MAP3K12 MAP3K13 MAP3K2 MAP3K20 MAP3K3 MAP3K4 MAP3K5 MAP3K7 MAPK1 MAPK14 MAPK8 MAPK8IP1 MAPK8IP2 MAPK8IP3 MAPK9 NRAS PCDHGA5 PIK3R1 PROZ
RPL30 SNW1 SPACA1 TPCN2 TRIB3 VRK2 VSIG4 WDR6 XPO1
